Pathway: Growth Hormone Signaling Pathway
Species: Rattus norvegicus
Database: PathWhiz, Enrichment Map gene sets
Identifier: PW064811
Note: members projected from human orthologs

Genes (21):
- Map2k1 (mitogen activated protein kinase kinase 1)
- Irs1 (insulin receptor substrate 1)
- Raf1 (Raf-1 proto-oncogene, serine/threonine kinase)
- Mapk1 (mitogen activated protein kinase 1)
- Ptpn6 (protein tyrosine phosphatase, non-receptor type 6)
- Ins2 (insulin 2)
- Mapk3 (mitogen activated protein kinase 3)
- Rps6ka1 (ribosomal protein S6 kinase A1)
- Stat5b (signal transducer and activator of transcription 5B)
- Prkca (protein kinase C, alpha)
- Insr (insulin receptor)
- Sos1 (SOS Ras/Rac guanine nucleotide exchange factor 1)
- Slc2a4 (solute carrier family 2 member 4)
- Stat5a (signal transducer and activator of transcription 5A)
- Ghr (growth hormone receptor)
- Socs1 (suppressor of cytokine signaling 1)
- Grb2 (growth factor receptor bound protein 2)
- Plcg1 (phospholipase C, gamma 1)
- Shc1 (SHC adaptor protein 1)
- Hras (HRas proto-oncogene, GTPase)
- Jak2 (Janus kinase 2)
